# anterior neural tube closure

Organism: Rattus norvegicus
Source: Gene Ontology annotations
Aspect: biological process
Evidence codes: IEA electronic annotation; ISO sequence orthology

The step in the formation of the neural tube, where the paired anterior neural folds are brought together and fuse at the dorsal midline.

Genes annotated directly (4):
- Specc1l (sperm antigen with calponin homology and coiled-coil domains 1-like): acts upstream of or within, ISO
- Folr1 (folate receptor alpha): involved in, IEA; ISO
- Grhl2 (grainyhead-like transcription factor 2): acts upstream of or within, ISO
- Casp3 (caspase 3): acts upstream of or within, ISO

Identifier: GO:0061713
Parent terms: is a tube closure; part of neural tube closure
